Organism: Rattus norvegicus
Source: miEAA, GO Annotations indirect mature

microRNAs (3):
rno-miR-17-5p, rno-miR-378a-3p, rno-miR-378a-5p

microRNA set: ubiquitin-dependent ERAD pathway (GO:0030433)
